PD129487
Homo sapiens, Probes & Drugs

Targets (5):
- HTR3A (5-hydroxytryptamine receptor 3A): cellular pActivity 7.4
- HTR3B (5-hydroxytryptamine receptor 3B): cellular pActivity 7.4
- HTR3C (5-hydroxytryptamine receptor 3C): cellular pActivity 7.4
- HTR3D (5-hydroxytryptamine receptor 3D): cellular pActivity 7.4
- HTR3E (5-hydroxytryptamine receptor 3E): cellular pActivity 7.4
